# regulation of apoptotic cell clearance

Organism: Gallus gallus
Source: Gene Ontology annotations
Aspect: biological process
Evidence codes: IEA electronic annotation; ISS sequence or structural similarity

Any process that modulates the frequency, rate or extent of apoptotic cell clearance.

Genes annotated directly (1):
- TGM2 (transglutaminase 2): involved in, IEA; ISS

Further genes annotated to more specific terms (1):
A0A8V0X8L8

Identifier: GO:2000425
Synonyms: regulation of apoptotic cell removal; regulation of efferocytosis; regulation of programmed cell clearance
Parent terms: is a regulation of phagocytosis
Regulates: regulates apoptotic cell clearance
Child terms with annotated genes: positive regulation of apoptotic cell clearance (1)
